Liver_Skawran08_551genes
Homo sapiens, GeneSigDB

Supplement Table 1: Genes found upregulated in HCA by SAM analysis; 551 genes were expressed at a lower level in hepatocellular carcinoma in comparison to hepatocellular adenoma

Tissue: Liver
Study organism: Human
Platform: Custom cDNA Array
Source paper: PMID 18277965, TableS1b1

Genes (439):
AC013461.1, AC069257.9, ACAA2, ACAD11, ACADM, ACADS, ACAT1, ACKR2, ACOT1, ACOT12, ACOT7, ACOX1, ACSL1, ACSM5, ADGRG6, ADH1B, ADK, ADM, AGL, AGXT, AIF1, AKAP12, AKR1A1, AL645728.2, ALDH1A3,
ALDH2, ALDH8A1, ALPI, ALPL, ANK2, ANK3, ANKRD1, ANTXR2, AOC3, APOL1, AQP5, ARL4D, ARMC6, ARRB1, ASS1, ATF5, ATP5PF, ATRNL1, B3GAT1, BCL2A1, BDH2, BGN, BIRC5, BMAL1, C11orf96,
C1QA, C1QC, C1R, C1RL, C1S, C3AR1, C7, C8A, C8B, CALHM6, CASP1, CASP5, CAST, CCL14, CCL3, CCL3L1, CCL4L2, CCR1, CD14, CD163, CD300A, CD4, CD5L, CD68, CDKN1B,
CDO1, CELF2, CETP, CFB, CFP, CHRNB4, CKAP2, CLCN3, CLDN9, CLEC1B, CLEC2B, CLEC3B, CLEC4M, CNDP2, COL4A4, COLEC10, COMMD6, COTL1, COX6A2, CP, CPT2, CR788283.1, CRADD, CRHBP, CRYBG1,
CSNK1G2, CTSO, CTSS, CXCL1, CXXC4, CYP2A6, CYP39A1, DCT, DECR2, DIP2C, DLEC1, DLG4, DMAC2, DNAJB9, DNAJC15, DNALI1, DNASE1L3, DPYD, DUSP6, EDAR, EDN1, EDN3, EGR1, EGR2, ELP5,
ENTPD1, EPB41L3, ERBB3, ESR1, F11, F2RL1, FABP7, FAH, FBLN5, FBN2, FBP1, FCER1G, FCGR2B, FCGR3A, FCN2, FGA, FGFR1, FGL2, FHL1, FNDC4, FNIP2, FOS, FPR3, FSTL1, GADD45B,
GAS1, GATD3, GBP1, GCH1, GCHFR, GHR, GINM1, GLRX, GMDS, GMFG, GNE, GNG11, GOT1, GPD1, GPM6A, GPR146, GPR160, GPR88, GRAMD1C, GSTZ1, GUCY1A1, GYS2, H2AZ2, HAAO, HAGH,
HAO2, HBA1, HCK, HCLS1, HERPUD1, HLA-DPB1, HLA-DRB1, HLA-F, HMOX1, HP, HPGD, HPS5, ID2, ID3, IFI16, IFITM1, IGF1, IGFBP3, IGSF9, IKZF1, IL13RA2, IL1RAP, IL32, INPP5E, IP6K3,
IRF7, ITGB2, ITIH3, JUNB, KAT6B, KCND3, KIAA0232, KIAA1671, KIF5C, KLF4, KLKB1, KLRK1, KMO, KRT16, LAP3, LBP, LCP1, LDHA, LEAP2, LIFR, LINC02693, LIPG, LPAR6, LPIN2, LRFN5,
LRRK1, LRRK2, LRTOMT, LTBP4, LURAP1L, LY86, LYVE1, MAFB, MALL, MAN1A1, MAN1C1, MB, MDM2, MED6, MFSD2A, MNDA, MPEG1, MRC1, MS4A4A, MS4A6A, MS4A6E, MS4A7, MST1, MT1B, MT1E,
MT1F, MT1G, MT1M, MT1X, MT2A, MTHFS, MXI1, MXRA5, MYO10, MYO5B, NAAA, NAMPT, NAT2, NCF4, NDST1, NDUFV2, NEBL, NFKB1, NHLRC3, NKX2-8, NME3, NNMT, NR3C1, NT5DC1, ODF2,
OGDHL, OSBPL1A, P4HA1, PAM, PASK, PCDH9, PCNT, PDE4D, PDGFB, PDK4, PDLIM5, PEMT, PEX3, PF4, PHACTR2, PHYKPL, PILRB, PLA2G4A, PLAAT3, PLAAT4, PLAC8, PLCB4, PLCXD3, PLEK, PLGLB2,
PLIN3, PLPP3, PLTP, PPID, PPP1R18, PPP2R1B, PRMT9, PRNP, PROS1, PRSS1, PRSS23, PSMB8, PTPN3, PTS, RAB27A, RAB27B, RAB6A, RAI2, RAP1A, RCAN1, RCAN2, RCBTB2, RDH16, RET, RGPD1,
RGS16, RGS7, RHOB, RIOK3, RNASE6, RND3, RP11-327I22.8, RP11-368J21.1, RPL21, RPL5, RPRD1B, SAA1, SAA4, SAMSN1, SAR1B, SARS1, SCN9A, SCP2, SDC1, SDC3, SERPINA3, SERPINB7, SERPING1, SESN1, SHFL,
SHMT1, SHMT2, SIN3B, SLAIN1, SLC1A1, SLC22A10, SLC22A9, SLC25A18, SLC28A1, SLC35C1, SLC38A4, SLC41A2, SLC4A3, SLC7A2, SLCO1A2, SLPI, SMIM10L2A, SMPD1, SMPDL3A, SOCS1, SOCS2, SOCS3, SOD2, SPART, SPRR1B,
SPRYD4, SRD5A1, SREBF1, STOM, SUCLG2, SV2B, SVEP1, SYN1, SYT17, TAT, TBXAS1, TDO2, TEK, TFAP2A, TFF3, TFPI2, TFR2, TGFBR3, THBS2, TIE1, TLR3, TLR8, TMEM131L, TMEM220, TMEM39A,
TMEM50B, TMSB4X, TNFRSF1B, TPD52L1, TPR, TPST1, TRAK2, TRIM10, TRIM22, TRIM46, TRMT11, TSPAN9, TTPAL, TTR, TUBE1, TXNDC9, TXNIP, UACA, UBE2L6, UCP2, UGP2, UPP2, UQCRB, VAMP8, VAT1L,
VIPR1, VKORC1, VNN1, VNN2, VSIG4, WIZ, WLS, XDH, XIST, ZEB2, ZFP36, ZG16, ZNF24, ZNF337
